microRNA set: Duchenne and becker muscular dystrophy
Species: Homo sapiens
Database: miEAA, MNDR precursor

microRNAs (2):
hsa-mir-1234, hsa-mir-1236
